# positive regulation of CD40 signaling pathway (GO:2000350)

Organism: Mus musculus
Source: miEAA, GO Annotations indirect mature

microRNAs (1):
- mmu-miR-34a-5p
